# frontotemporal dementia and/or amyotrophic lateral sclerosis 3

Organism: Rattus norvegicus
Source: Rat Genome Database disease ontology annotations
Evidence codes: ISO sequence orthology

An amyotrophic lateral sclerosis that has material basis in mutation in the SQSTM1 gene on chromosome 5q35.

Genes annotated directly (1):
- Sqstm1 (sequestosome 1): ISO from OMIM; ISO from ClinVar PMID:11473345

Identifier: DOID:0110068
Synonyms: FTDALS3
Parent terms: is a genetic disease; is a Frontotemporal Dementia and/or Amyotrophic Lateral Sclerosis
